Fas signaling pathway
Gallus gallus, Gene Ontology annotations

The series of molecular signals initiated by the binding of a ligand to a Fas receptor on the surface of the cell, and ending with the regulation of a downstream cellular process, e.g. transcription. Fas is a death domain-containing member of the tumor necrosis factor receptor (TNFR) superfamily.

Identifier: GO:0036337
Synonyms: Apo-1 signaling pathway; CD95 signaling pathway; Fas receptor signaling pathway; FasR signaling pathway
Parent terms: is a cell surface receptor signaling pathway
Aspect: biological process
Evidence codes: IBA biological aspect of ancestor; IEA electronic annotation

Genes annotated directly (3):
- FAS (Fas cell surface death receptor): involved in, IEA
- CASP8AP2 (caspase 8 associated protein 2): involved in, IBA
- FAF1 (Fas associated factor 1): involved in, IEA
